Organism: Homo sapiens
Source: MSigDB 2026.2.Hs, Human Phenotype Ontology

Members (7):
CACNA1H GABRB3 KCNA2 GABRA1 JRK GABRG2 SETD1B

Gene set: HP_EEG_WITH_SPIKE_WAVE_COMPLEXES_2_5_3_5_HZ
EEG with spike-wave complexes (2.5-3.5 Hz). The presence of complexes of spikes and waves (2.5-3.5 Hz) in electroencephalography (EEG). [https://orcid.org/0000-0002-0736-9199]
Exact source: HP:0010848
